Organism: Schizosaccharomyces pombe
Source: PomBase single-locus phenotype annotations

Genes whose perturbation gives this phenotype (1):
- fil1 (zf-GATA type transcription factor): fil1delta (deletion, transcript expression level) PMID:29432178

Phenotype: decreased transcription of amino acid biosynthesis genes in response to amino acid starvation
A cellular process phenotype observed in the vegetative growth phase of the life cycle in which transcription of amino acid biosynthesis genes from RNA polymerase II promoters occurs to a lower extent than normal in response to starvation for one or more amino acids. Amino acid biosynthesis genes are those whose products are involved in amino acid biosynthetic processes.
Identifier: FYPO:0006473
Synonyms: decreased transcription of amino acid biosynthesis genes during cellular response to amino acid starvation; decreased transcription of amino acid biosynthesis genes from RNA pol II promoter in response to amino acid starvation; decreased transcription of amino acid biosynthesis genes in response to amino acid starvation during vegetative growth; reduced transcription of amino acid biosynthesis genes in response to amino acid starvation
Parent terms: is a decreased transcription of amino acid biosynthesis genes
